Disease: bilateral breast cancer
Species: Homo sapiens
Database: Rat Genome Database disease ontology annotations
Description: A breast carcinoma that is characterized by an individual having breast cancer in both breasts, either simultaneously or at different times.
Identifier: DOID:6741
Synonyms: bilateral breast carcinoma
Parent terms: is a breast carcinoma
Evidence codes: IAGP association of genotype and phenotype

Genes annotated directly (12):
- APC (APC regulator of Wnt signaling pathway): IAGP from ClinVar PMID:26845104
- ATM (ATM serine/threonine kinase): IAGP from ClinVar PMID:10397742; IAGP from ClinVar PMID:11606401; IAGP from ClinVar PMID:11746755; 3 more
- EP300 (EP300 lysine acetyltransferase): IAGP from ClinVar PMID:25741868
- PALB2 (partner and localizer of BRCA2): IAGP from ClinVar PMID:17200668
- RAD51C (RAD51 paralog C): IAGP from ClinVar PMID:25741868
- BRCA2 (BRCA2 DNA repair associated): IAGP from ClinVar PMID:25741868
- PAX7 (paired box 7): IAGP from ClinVar PMID:25741868
- MC1R (melanocortin 1 receptor): IAGP from ClinVar PMID:16809487
- NFKB2 (nuclear factor kappa B subunit 2): IAGP from ClinVar PMID:25741868
- SDHB (succinate dehydrogenase complex iron sulfur subunit B): IAGP from ClinVar PMID:17102082
- PLCG1 (phospholipase C gamma 1): IAGP from ClinVar PMID:25741868
- MSH6 (mutS homolog 6): IAGP from ClinVar PMID:23047549
